Serous_gland
Homo sapiens, Enrichr library Jensen TISSUES

Set type: genes or proteins expressed in a tissue or cell type
Resource: http://tissues.jensenlab.org/

Genes (11):
- 61E3
- ACOT8 (acyl-CoA thioesterase 8)
- BPIFA1 (BPI fold containing family A member 1)
- BPIFB1 (BPI fold containing family B member 1)
- C9J9V8
- LCN1 (lipocalin 1)
- LOC728888
- MUC7 (mucin 7, secreted)
- NPIPA1 (nuclear pore complex interacting protein family member A1)
- PAPLN (papilin, proteoglycan like sulfated glycoprotein)
- RSPO4 (R-spondin 4)
